# METHOTREXATE

Organism: Homo sapiens
Source: Enrichr library DGIdb Drug Targets 2024
Set type: protein targets of a drug or compound
Resource: https://dgidb.org/

Genes (97):
ABCC4, ADA, AFP, AHRR, ALOX5, APEX1, ATF5, ATIC, ATP5F1E, BAX, BCOR, BIRC5, BMP7, CCND1, CDH2, CDK9, CDKN1B, COL18A1, CPT1A, CYP1A2, CYP2B6, CYP2C19, CYP2C9, CYP2D6, CYP3A4,
DHFR, DOK5, EHMT2, ENG, ENOSF1, ERCC2, FGF14, FGFR4, FOLH1, FOLR1, FOXP3, FTCDNL1, GATA3, GLS, GSK3B, GSTM1, GSTT1, HGF, HLA-C, HLA-E, HSD17B10, ICAM3, IDH1, IGHMBP2, IKZF1,
IMPDH1, KIR2DS4, KLC3, KLRD1, LINC00251, MIR3117, MPHOSPH8, MSH3, NALCN, NCOA3, NFATC1, NFATC2, NFE2L2, NOP2, NOS3, NQO1, NR1I2, NTRK1, NTRK3, PFDN4, PNPLA3, POLB, POLH, POLI, PPARG,
PYGL, RBMS3, S100A12, SLAMF1, SLC16A7, SLC22A11, SLC22A8, SLC22A9, SLC28A3, SLC29A1, SLC46A1, SLCO1B1, SOD2, SPECC1L, SULT2A1, TAT, TLR4, TNFAIP3, TP53, TPM3, TYMS, VDR
